Set: Abnormal Vertebrae Morphology (MP:0000137)
Species: Mus musculus
Database: Enrichr library KOMP2 Mouse Phenotypes 2022
Set type: genes associated with a phenotype
Resource: https://www.mousephenotype.org/

Genes (39):
- Il2ra (interleukin 2 receptor, alpha chain)
- Asb5 (ankyrin repeat and SOCs box-containing 5)
- Snx5 (sorting nexin 5)
- Barx2 (BarH-like homeobox 2)
- Twist1 (twist basic helix-loop-helix transcription factor 1)
- Lrrk1 (leucine-rich repeat kinase 1)
- Ap4e1 (adaptor-related protein complex AP-4, epsilon 1)
- Cyp27b1 (cytochrome P450, family 27, subfamily b, polypeptide 1)
- Plekhm1 (pleckstrin homology and RUN domain containing M1)
- Ttc28 (tetratricopeptide repeat domain 28)
- Cul9 (cullin 9)
- Klf7 (Kruppel-like transcription factor 7 (ubiquitous))
- Fgf20 (fibroblast growth factor 20)
- Cpap (centrosome assembly and centriole elongation protein)
- Pstpip2 (proline-serine-threonine phosphatase-interacting protein 2)
- Tent4a (terminal nucleotidyltransferase 4A)
- Dcdc2c (doublecortin domain containing 2C)
- Phex (phosphate regulating endopeptidase homolog, X-linked)
- Calb1 (calbindin 1)
- Colec10 (collectin sub-family member 10)
- Tmem273 (transmembrane protein 273)
- Dbn1 (drebrin 1)
- Cnpy2 (canopy FGF signaling regulator 2)
- Hip1 (huntingtin interacting protein 1)
- Notch1 (notch 1)
- Setmar (SET domain without mariner transposase fusion)
- Btbd3 (BTB domain containing 3)
- Runx2 (runt related transcription factor 2)
- Mtch2 (mitochondrial carrier 2)
- Cpt2 (carnitine palmitoyltransferase 2)
- Trabd2b (TraB domain containing 2B)
- Duoxa2 (dual oxidase maturation factor 2)
- Mex3b (mex3 RNA binding family member B)
- Dnase1l2 (deoxyribonuclease 1-like 2)
- Sik3 (SIK family kinase 3)
- Pex3 (peroxisomal biogenesis factor 3)
- Mysm1 (myb-like, SWIRM and MPN domains 1)
- Cer1 (cerberus 1, DAN family BMP antagonist)
- Spred1 (sprouty protein with EVH-1 domain 1, related sequence)
